Organism: Homo sapiens
Source: Enrichr library Enrichr Submissions TF-Gene Coocurrence
Set type: genes that most often occur with a transcription factor in gene lists submitted by users
Resource: http://amp.pharm.mssm.edu/Enrichr

Genes (299):
ZNF160, FNDC3B, HHAT, MRPS7, MLF2, GADD45B, BLZF1, DDIT4, INIP, ARID5A, N4BP2, HES1, ZNF551, CD83, BIRC3, ZNF773, CCL5, ZNF549, ADAM17, WDR74, CHAC1, ATP1B1, SERPINB8, GADD45A, PXDN,
RGS16, PIGU, BCL6, BHLHE40, SOCS2, PRG2, PPM1K, KLHL24, PHLDA1, PRKCSH, RND3, IFI6, IER3, SIRT1, NCOA7, CD68, HSD17B7, AHR, IRS2, MARCKSL1, INSIG1, NR4A2, ABL2, TMT1A, KDM3A,
NFKBIA, PGF, CXCR4, EFNA1, ID2, PCLAF, DHX8, AURKB, DAPP1, TNRC6B, RSRP1, ID1, SNIP1, PER2, SERTAD1, AKAP12, ZNF440, ZKSCAN1, PNPT1, MSH6, FOS, TNFAIP3, EVI5, CISD2, ZNF483,
SAT1, PCDHB16, FADS1, NOCT, PDPK1, ZNF480, MAP3K8, GLUL, ZNF682, DDX51, KLF10, RBBP5, ARID4B, MIGA1, SESN2, IRF1, LPP, ZNF100, JUNB, ITM2C, TIPARP, ID3, IFRD1, DENR, EXO5,
ZNF92, GCLM, PSAP, CYCS, ZNF670, ZNF786, PRNP, STRIP2, TUFT1, MCM8, ZNF675, TUBB2A, STK17B, JUN, IL17RD, ZNF566, MBD4, DUSP5, GALNT3, XBP1, RHOB, SDE2, MRPS12, ZMAT3, H2AC6,
HOOK1, CFLAR, CDKN1A, RLF, ZNF253, ZNF627, MAP2K6, TSPYL2, GPI, CAV1, CEMIP2, ZNF320, ZNF738, F2R, DUSP4, TMEM267, PLIN2, MYLIP, LCOR, TSC22D1, FKBP14, SLC35E1, IDI1, ISG20L2, CDKN2AIP,
USP1, ZNF266, DLC1, XRCC2, YRDC, DTWD2, KLF2, DCLRE1C, ZNF121, TP53INP1, RBBP4, DUSP6, RBM3, PTGS2, PER1, ZNF281, TRIB1, SLC30A1, ATF3, HAUS2, ZFP36L2, FANCA, H2BC5, ASPM, NCOA3,
HNRNPU, TFDP2, ZNF430, ZNF562, MCL1, B3GNT2, NMT2, NUBPL, VSIG2, ZNF264, POLR2D, KLF4, ADNP, RPL7L1, RESF1, ZFP36L1, ASNS, SP4, ORC6, CCN2, SMAD7, CHD9, GJC1, LRIG1, KLHL15,
CHRNA5, DHX9, USP49, IFIT2, STAT1, RGS2, SGK1, SLC7A5, BTG2, PNP, ZNF91, ZNF486, CEP19, CHD6, SEMA3E, ADM, ZNF791, ZNF107, NOTCH1, SMIM29, EPRS1, EFNA2, MYC, MKNK2, MXD1,
HECA, KLHL28, MAGT1, IFIT3, MAFF, MDM2, MYB, PTP4A3, ARRDC3, FLNB, FEM1C, C21orf91, ZNF124, PPP1R15A, BTG1, LRRFIP1, COLEC11, BAG3, KDM5B, HBEGF, MBTD1, CELSR1, SNAPC1, IVNS1ABP, RBM12B,
ZNF267, SGK3, MELTF, HIF1A, CCNL1, IER5, POLR1B, TXNIP, SSTR2, TRIB3, THBS1, HOOK2, DNPEP, CITED2, ZNF426, DDIT3, POLR1G, ABCB1, ZFP36, ERAP2, ZNF557, FZD9, OSER1, SRCAP, CTDSP2,
LGMN, CREB1, ZNF394, CRCP, MRTFA, PKN1, DUSP1, ZNF136, AHCTF1, ZNF14, CHD7, KLF6, EGR1, GDPD1, PMAIP1, TRAF3, GDF15, CXCL8, ARID5B, ZNF652, CNST, TRIM13, PPM1D, WEE1

Gene list: ZNF669
